GO term: DNA strand displacement
Species: Gallus gallus
Database: Gene Ontology annotations
Description: The rejection of the broken 3' single-strand DNA molecule that formed heteroduplex DNA with its complement in an intact duplex DNA. The Watson-Crick base pairing in the original duplex is restored. The rejected 3' single-strand DNA molecule reanneals with its original complement to reform two intact duplex molecules.
Identifier: GO:0000732
Synonyms: strand displacement
Parent terms: is a DNA metabolic process; part of DNA recombination
Aspect: biological process
Evidence codes: IEA electronic annotation

Genes annotated directly (1):
- RTEL1 (regulator of telomere elongation helicase 1): involved in, IEA
